Organism: Homo sapiens
Source: Enrichr library Orphanet Augmented 2021
Set type: genes associated with a disease
Resource: http://www.orphadata.org/

Genes (101):
- SAMD9L (sterile alpha motif domain containing 9 like)
- NFKBIZ (NFKB inhibitor zeta)
- KLF6 (KLF transcription factor 6)
- GVINP1 (GTPase, very large interferon inducible pseudogene 1)
- ITSN2 (intersectin 2)
- TLR1 (toll like receptor 1)
- CREBRF (CREB3 regulatory factor)
- RIPK1 (receptor interacting serine/threonine kinase 1)
- NLRC5 (NLR family CARD domain containing 5)
- SAMD9 (sterile alpha motif domain containing 9)
- CMAHP (cytidine monophospho-N-acetylneuraminic acid hydroxylase, pseudogene)
- TANK (TRAF family member associated NFKB activator)
- TMEM71 (transmembrane protein 71)
- GBP5 (guanylate binding protein 5)
- ETS1 (ETS proto-oncogene 1, transcription factor)
- BTN3A1 (butyrophilin subfamily 3 member A1)
- ARHGEF3 (Rho guanine nucleotide exchange factor 3)
- IRF9 (interferon regulatory factor 9)
- IL7R (interleukin 7 receptor)
- SP110 (SP110 nuclear body protein)
- IRF2 (interferon regulatory factor 2)
- JAK2 (Janus kinase 2)
- PTPN22 (protein tyrosine phosphatase non-receptor type 22)
- FLI1 (Fli-1 proto-oncogene, ETS transcription factor)
- AC013264
- NFKB1 (nuclear factor kappa B subunit 1)
- AKAP13 (A-kinase anchoring protein 13)
- STK38 (serine/threonine kinase 38)
- TGFBR2 (transforming growth factor beta receptor 2)
- SNRK (SNF related kinase)
- NMI (N-myc and STAT interactor)
- OAS2 (2'-5'-oligoadenylate synthetase 2)
- NR3C1 (nuclear receptor subfamily 3 group C member 1)
- PHF11 (PHD finger protein 11)
- GBP3 (guanylate binding protein 3)
- GIMAP8 (GTPase, IMAP family member 8)
- ELF1 (E74 like ETS transcription factor 1)
- RBL2 (RB transcriptional corepressor like 2)
- CASP1 (caspase 1)
- APOL6 (apolipoprotein L6)
- GLIPR1 (GLI pathogenesis related 1)
- WIPF1 (WAS/WASL interacting protein family member 1)
- TCP11L2 (t-complex 11 like 2)
- CD44 (CD44 molecule (IN blood group))
- PLEKHA2 (pleckstrin homology domain containing A2)
- FYB1 (FYN binding protein 1)
- STAT6 (signal transducer and activator of transcription 6)
- SELPLG (selectin P ligand)
- RIGI (RNA sensor RIG-I)
- BIRC3 (baculoviral IAP repeat containing 3)
- SP140L (SP140 like nuclear body protein)
- TRANK1 (tetratricopeptide repeat and ankyrin repeat containing 1)
- GIT2 (GIT ArfGAP 2)
- SLFN5 (schlafen family member 5)
- ARHGDIB (Rho GDP dissociation inhibitor beta)
- CARD16 (caspase recruitment domain family member 16)
- HECA (HECA ribonucleoprotein granule regulator)
- STX11 (syntaxin 11)
- JAK1 (Janus kinase 1)
- PIK3IP1 (phosphoinositide-3-kinase interacting protein 1)
- HERPUD2 (HERPUD family member 2)
- ERAP2 (endoplasmic reticulum aminopeptidase 2)
- SP100 (SP100 nuclear body protein)
- CASP4 (caspase 4)
- RASA2 (RAS p21 protein activator 2)
- STK17B (serine/threonine kinase 17b)
- DPYD (dihydropyrimidine dehydrogenase)
- PNRC1 (proline rich nuclear receptor coactivator 1)
- ZNFX1 (zinc finger NFX1-type containing 1)
- DDX60 (DExD/H-box helicase 60)
- LYST (lysosomal trafficking regulator)
- CYLD (CYLD lysine 63 deubiquitinase)
- GAB3 (GRB2 associated binding protein 3)
- EVI2B (ecotropic viral integration site 2B)
- GBP1 (guanylate binding protein 1)
- RIPK3 (receptor interacting serine/threonine kinase 3)
- BTN3A3 (butyrophilin subfamily 3 member A3)
- MBNL1 (muscleblind like splicing regulator 1)
- ERAP1 (endoplasmic reticulum aminopeptidase 1)
- STK10 (serine/threonine kinase 10)
- VSIR (V-set immunoregulatory receptor)
- MVP (major vault protein)
- DOCK10 (dedicator of cytokinesis 10)
- UBA7 (ubiquitin like modifier activating enzyme 7)
- STAT4 (signal transducer and activator of transcription 4)
- SRGN (serglycin)
- CLEC2B (C-type lectin domain family 2 member B)
- SLC46A3 (solute carrier family 46 member 3)
- DDX60L (DExD/H-box 60 like)
- PTGER4 (prostaglandin E receptor 4)
- GIMAP4 (GTPase, IMAP family member 4)
- GIMAP7 (GTPase, IMAP family member 7)
- TNFSF8 (TNF superfamily member 8)
- CTSS (cathepsin S)
- IFI16 (interferon gamma inducible protein 16)
- GBP2 (guanylate binding protein 2)
- MAP3K2 (mitogen-activated protein kinase kinase kinase 2)
- TNFAIP3 (TNF alpha induced protein 3)
- APOL3 (apolipoprotein L3)
- IRF1 (interferon regulatory factor 1)
- B2M (beta-2-microglobulin)

Gene list: Autosomal recessive mendelian susceptibility to mycobacterial diseases due to partial JAK1 deficiency ORPHA:574957
